Inositol-1(or4)-monophosphatase (IMPA2)
Therapeutic Target Database, literature-reported target

Gene: IMPA2
Synonyms: Myo-inositol-1-phosphate phosphohydrolase; Myo-inositol monophosphatase: IMP.18p; Lithium-sensitive myo-inositol monophosphatase A1; Inositol monophosphatase; IMPase; IMPA2; IMP
Class: Phosphoric monoester hydrolase
EC number: EC 3.1.3.25
Function: Can use myo-inositol monophosphates, scylloinositol 1,4- diphosphate, glucose-1-phosphate, beta-glycerophosphate, and 2'- AMP as substrates. Has been implicated as the pharmacological target for lithium Li(+) action in brain.

Drugs by highest clinical status
Investigative: L-Myo-Inositol-1-Phosphate (inhibitor)
